Gene list: CDC6 association with the ORC:origin complex
Species: Homo sapiens
Database: Harmonizome dataset Reactome Pathways 2024
Link: https://reactome.org/PathwayBrowser/#/R-HSA-68689
Set type: pathway
Association: protein-pathway associations from curated pathways
Measurement: association by literature curation

Genes (8):
ORC5, MCM8, ORC1, ORC6, ORC2, ORC3, ORC4, CDC6
